Organism: Rattus norvegicus
Source: SMPDB, Enrichment Map gene sets
Note: members projected from human orthologs

Genes (39):
- Slc8a1 (solute carrier family 8 member A1)
- Kcnh2 (potassium voltage-gated channel subfamily H member 2)
- Cacna1g (calcium voltage-gated channel subunit alpha1 G)
- Kcnj2 (potassium inwardly-rectifying channel, subfamily J, member 2)
- Kcnj5 (potassium inwardly-rectifying channel, subfamily J, member 5)
- Kcnk1 (potassium two pore domain channel subfamily K member 1)
- Atp1a3 (ATPase Na+/K+ transporting subunit alpha 3)
- Kcnq1 (potassium voltage-gated channel subfamily Q member 1)
- Atp1b2 (ATPase Na+/K+ transporting subunit beta 2)
- Kcnj3 (potassium inwardly-rectifying channel, subfamily J, member 3)
- Cacna2d2 (calcium voltage-gated channel auxiliary subunit alpha2delta 2)
- Atp1a4 (ATPase Na+/K+ transporting subunit alpha 4)
- Kcnj4 (potassium inwardly-rectifying channel, subfamily J, member 4)
- Kcna5 (potassium voltage-gated channel subfamily A member 5)
- Scn5a (sodium voltage-gated channel alpha subunit 5)
- Abcc8 (ATP binding cassette subfamily C member 8)
- Cacnb1 (calcium voltage-gated channel auxiliary subunit beta 1)
- Kcnj11 (potassium inwardly-rectifying channel, subfamily J, member 11)
- Hcn4 (hyperpolarization activated cyclic nucleotide-gated potassium channel 4)
- Tpm2 (tropomyosin 2)
- Cacna1h (calcium voltage-gated channel subunit alpha1 H)
- Kcnj8 (potassium inwardly-rectifying channel, subfamily J, member 8)
- Dlg1 (discs large MAGUK scaffold protein 1)
- Cacna1c (calcium voltage-gated channel subunit alpha1 C)
- Atp1a1 (ATPase Na+/K+ transporting subunit alpha 1)
- Atp1b1 (ATPase Na+/K+ transporting subunit beta 1)
- Fxyd2 (FXYD domain-containing ion transport regulator 2)
- Kcne1 (potassium voltage-gated channel subfamily E regulatory subunit 1)
- Prkaca (protein kinase cAMP-activated catalytic subunit alpha)
- Abcc9 (ATP binding cassette subfamily C member 9)
- Adrb1 (adrenoceptor beta 1)
- Snta1 (syntrophin, alpha 1)
- Atp1a2 (ATPase Na+/K+ transporting subunit alpha 2)
- Atp2a2 (ATPase sarcoplasmic/endoplasmic reticulum Ca2+ transporting 2)
- Kcne2 (potassium voltage-gated channel subfamily E regulatory subunit 2)
- Sntb1 (syntrophin, beta 1)
- Atp1b3 (ATPase Na+/K+ transporting subunit beta 3)
- Chrm2 (cholinergic receptor, muscarinic 2)
- Kcnd3 (potassium voltage-gated channel subfamily D member 3)

Pathway: Sotalol Action Pathway
Identifier: SMP0000660
